# response to pheromone

Organism: Canis lupus familiaris
Source: Gene Ontology annotations
Aspect: biological process
Evidence codes: IEA electronic annotation

Any process that results in a change in state or activity of a cell or an organism (in terms of movement, secretion, enzyme production, gene expression, etc.) as a result of a pheromone stimulus.

Genes annotated directly (2):
- GPR180 (G protein-coupled receptor 180): involved in, IEA
- TMEM145 (transmembrane protein 145): involved in, IEA

Identifier: GO:0019236
Synonyms: pheromone response
Parent terms: is a response to chemical
